Organism: Saccharomyces cerevisiae S288C
Source: Saccharomyces Genome Database phenotype annotations

Genes whose perturbation gives this phenotype (1):
- CDC37 (Hsp90 co-chaperone CDC37): reduction of function, classical genetics, reduction in the levels of phosphorylated Hog1p relative to control cells treated with 2M sorbitol PMID:17220467; reduction of function, classical genetics, slight reduction in the levels of phosphorylated Hog1p relative to control cells treated with 2M sor PMID:17220467

Phenotype: protein/peptide modification: decreased (glucitol)
Parent terms: is a protein/peptide modification: decreased
